Phenotype: Anxiety (part 2 of 2)
Species: Homo sapiens
Database: Human Phenotype Ontology gene annotations
Description: Intense feelings of nervousness, tension, or panic often arise in response to interpersonal stresses. There is worry about the negative effects of past unpleasant experiences and future negative possibilities. Individuals may feel fearful, apprehensive, or threatened by uncertainty, and they may also have fears of falling apart or losing control.
Identifier: HP:0000739
Synonyms: Anxiousness; Excessive, persistent worry and fear
Parent terms: is a Maladaptive fear-related cognitions
Child terms with annotated genes: Episodic paroxysmal anxiety (17); Panic attack (55); Separation insecurity (1); Social anxiety (1)

Genes with this phenotype in their diseases, continued:
- MYORG: Bilateral striopallidodentate calcinosis (ORPHA:1980, frequent)
- MYT1L: MYT1L-related developmental delay-intellectual disability-obesity syndrome (ORPHA:647799, occasional)
- NAA60: Bilateral striopallidodentate calcinosis (ORPHA:1980, frequent); basal ganglia calcification, idiopathic, 9, autosomal recessive (OMIM:620786, 1/10)
- NAGS: Hyperammonemia due to N-acetylglutamate synthase deficiency (ORPHA:927, occasional)
- NAV3: neurodevelopmental disorder with poor or absent speech, dysmorphic facies, and behavioral abnormalities (OMIM:621182, 1/1)
- NAXE: NAD(P)HX epimerase deficiency (ORPHA:555407, occasional)
- NCF1: Williams syndrome (ORPHA:904, very frequent)
- NDC1 (NDC1 transmembrane nucleoporin): neurodevelopmental disorder with achalasia, polyneuropathy, and alacrima (OMIM:621328, 1/2)
- NDP: Norrie disease (ORPHA:649, frequent)
- NEFH: Amyotrophic lateral sclerosis (ORPHA:803, frequent)
- NEK1: Amyotrophic lateral sclerosis (ORPHA:803, frequent)
- NEXMIF: X-linked intellectual disability, Cantagrel type (OMIM:300912, 1/7)
- NFASC: neurodevelopmental disorder with central and peripheral motor dysfunction (OMIM:618356)
- NFIB: macrocephaly, acquired, with impaired intellectual development (OMIM:618286, 3/15)
- NFIX: Malan overgrowth syndrome (ORPHA:420179, occasional); Malan overgrowth syndrome (OMIM:614753, 3/3)
- NHLH2: Normosmic congenital hypogonadotropic hypogonadism (ORPHA:432, frequent)
- NIPBL: Cornelia de Lange syndrome 1 (OMIM:122470, 14/19); Cornelia de Lange syndrome (ORPHA:199, frequent)
- NKX2-1: hereditary progressive chorea without dementia (OMIM:118700)
- NODAL: Midline interhemispheric variant of holoprosencephaly (ORPHA:93926, frequent); Lobar holoprosencephaly (ORPHA:93924, frequent); Alobar holoprosencephaly (ORPHA:93925, frequent); 1 more
- NONO: Macrocephaly-intellectual disability-left ventricular non compaction syndrome (ORPHA:466791, frequent)
- NOTCH3: CADASIL (ORPHA:136, occasional)
- NPAT: Familial colorectal cancer Type X (ORPHA:440437, frequent)
- NPHP1: Bardet-Biedl syndrome (ORPHA:110, occasional)
- NR3C1: glucocorticoid resistance (OMIM:615962, occasional)
- NR4A2: Autosomal dominant dopa-responsive dystonia (ORPHA:98808, frequent)
- NSD1: Sotos syndrome (ORPHA:821, occasional)
- NSD2 (nuclear receptor binding SET domain protein 2): Rauch-Steindl syndrome (OMIM:619695, 1/1)
- NSMF: Normosmic congenital hypogonadotropic hypogonadism (ORPHA:432, frequent)
- OCRL: Oculocerebrorenal syndrome of Lowe (ORPHA:534, very frequent)
- OPTN: Amyotrophic lateral sclerosis (ORPHA:803, frequent)
- OTC (ornithine transcarbamylase): Ornithine transcarbamylase deficiency (ORPHA:664, occasional)
- P2RY11: Narcolepsy type 1 (ORPHA:2073, frequent)
- PAH: phenylketonuria (OMIM:261600)
- PAK3: intellectual developmental disorder, X-linked 30 (OMIM:300558, 1/5)
- PARK7: Young-onset Parkinson disease (ORPHA:2828, occasional); autosomal recessive early-onset Parkinson disease 7 (OMIM:606324, 2/2)
- PCDH15: Usher syndrome type 1 (ORPHA:231169, occasional)
- PCDH19: PCDH19 clustering epilepsy (ORPHA:714652, frequent); Dravet syndrome (ORPHA:33069, frequent)
- PDE10A: Childhood-onset benign chorea with striatal involvement (ORPHA:494541, occasional)
- PDE11A: pigmented nodular adrenocortical disease, primary, 2 (OMIM:610475)
- PDGFB: basal ganglia calcification, idiopathic, 5 (OMIM:615483, 2/31); Bilateral striopallidodentate calcinosis (ORPHA:1980, frequent)
- PDGFRB: Bilateral striopallidodentate calcinosis (ORPHA:1980, frequent); skeletal overgrowth-craniofacial dysmorphism-hyperelastic skin-white matter lesions syndrome (OMIM:616592, 1/2)
- PDZD7: Usher syndrome type 2 (ORPHA:231178, occasional)
- PFN1: Amyotrophic lateral sclerosis (ORPHA:803, frequent)
- PHF21A: intellectual developmental disorder with behavioral abnormalities and craniofacial dysmorphism with or without seizures (OMIM:618725, 4/5)
- PHIP: PHIP-related behavioral problems-intellectual disability-obesity-dysmorphic features syndrome (OMIM:617991, 2/2)
- PIK3CA: Lynch syndrome (ORPHA:144, frequent)
- PINK1: Young-onset Parkinson disease (ORPHA:2828, occasional); autosomal recessive early-onset Parkinson disease 6 (OMIM:605909)
- PLCH1: Alobar holoprosencephaly (ORPHA:93925, frequent)
- PMS1: Lynch syndrome (ORPHA:144, frequent)
- PMS2: Lynch syndrome (ORPHA:144, frequent)
- PODXL: Young-onset Parkinson disease (ORPHA:2828, occasional)
- POGZ: intellectual disability-microcephaly-strabismus-behavioral abnormalities syndrome (OMIM:616364, 21/46)
- POLD1: Familial colorectal cancer Type X (ORPHA:440437, frequent)
- POLE: Familial colorectal cancer Type X (ORPHA:440437, frequent)
- POLG: Autosomal dominant progressive external ophthalmoplegia (ORPHA:254892, occasional); Spinocerebellar ataxia with epilepsy (ORPHA:254881, frequent)
- POLG2: mitochondrial dna depletion syndrome 16B (neuroophthalmic type) (OMIM:619425, 1/1); Autosomal dominant progressive external ophthalmoplegia (ORPHA:254892, occasional)
- PPFIA3 (PPFI scaffold protein A3): PPFIA3-related neurodevelopmental disorder (OMIM:621122, 2/5)
- PPM1D: intellectual developmental disorder with gastrointestinal difficulties and high pain threshold (OMIM:617450, 4/14)
- PPOX (protoporphyrinogen oxidase): Variegate porphyria (ORPHA:79473, frequent)
- PPP1CB: Noonan syndrome-like disorder with loose anagen hair 2 (OMIM:617506, 2/4)
- PPP2R2B: spinocerebellar ataxia type 12 (OMIM:604326)
- PPP2R5C: Houge-Janssens syndrome 4 (OMIM:621185, 1/22)
- PQBP1: Renpenning syndrome (OMIM:309500)
- PRKAR1A: Adrenocortical carcinoma (ORPHA:1501, frequent); pigmented nodular adrenocortical disease, primary, 1 (OMIM:610489)
- PRKAR1B (protein kinase cAMP-dependent type I regulatory subunit beta): PRKAR1B-related neurodegenerative dementia with intermediate filaments (ORPHA:412066, frequent)
- PRKN: Young-onset Parkinson disease (ORPHA:2828, occasional)
- PRNP: Huntington disease-like 1 (OMIM:603218); Fatal familial insomnia (ORPHA:466, frequent); Familial Alzheimer-like prion disease (ORPHA:280397, very frequent); 2 more
- PROK2: Normosmic congenital hypogonadotropic hypogonadism (ORPHA:432, frequent)
- PROKR2: Normosmic congenital hypogonadotropic hypogonadism (ORPHA:432, frequent)
- PRPH: Amyotrophic lateral sclerosis (ORPHA:803, frequent)
- PRR12: neuroocular syndrome 1 (OMIM:619539, 2/3)
- PRRT2: Genetic epilepsy with febrile seizure plus (ORPHA:36387, very rare)
- PSEN1: Progressive non-fluent aphasia (ORPHA:100070, frequent)
- PSMD12: 17q24.2 microdeletion syndrome (ORPHA:529962, frequent)
- PTBP1 (polypyrimidine tract binding protein 1): STAD syndrome (OMIM:621495, 1/7)
- PTCH1: Midline interhemispheric variant of holoprosencephaly (ORPHA:93926, frequent); Lobar holoprosencephaly (ORPHA:93924, frequent); Alobar holoprosencephaly (ORPHA:93925, frequent); 1 more
- PTPA: Parkinson's disease 25 (OMIM:620482, 1/4)
- PTRHD1: neurodevelopmental disorder with early-onset parkinsonism and behavioral abnormalities (OMIM:620747, 3/4)
- PURA: PURA-related severe neonatal hypotonia-seizures-encephalopathy syndrome due to a point mutation (ORPHA:438216, occasional)
- RAB32: Parkinson disease 26, autosomal dominant, susceptibility to (OMIM:620923, 1/1)
- RAB3A (RAB3A, member RAS oncogene family): Spinocerebellar ataxia 52 (OMIM:621535, 2/2)
- RAD21: Cornelia de Lange syndrome (ORPHA:199, frequent)
- RAI1: 17p11.2 microduplication syndrome (ORPHA:1713, frequent); Smith-Magenis syndrome (ORPHA:819, very frequent)
- RFC2: Williams syndrome (ORPHA:904, very frequent)
- RFX7: intellectual developmental disorder, autosomal dominant 71, with behavioral abnormalities (OMIM:620330, 3/11)
- RIMS2: cone-rod synaptic disorder syndrome, congenital nonprogressive (OMIM:618970, 1/6)
- RLIM: intellectual disability, X-linked 61 (OMIM:300978)
- RNF125: Tenorio syndrome (OMIM:616260, 1/6)
- RNU4-2: neurodevelopmental disorder with hypotonia, brain anomalies, distinctive facies, and absent language (OMIM:620851, 2/2)
- RPS20: Familial colorectal cancer Type X (ORPHA:440437, frequent)
- RPS6KC1: neurodevelopmental disorder with spasticity, thin corpus callosum, and decreased brain white matter (OMIM:621460, 2/11)
- RREB1: 22q11.2 deletion syndrome (ORPHA:567, frequent)
- RRM2B: progressive external ophthalmoplegia with mitochondrial DNA deletions, autosomal dominant 5 (OMIM:613077, occasional); Autosomal dominant progressive external ophthalmoplegia (ORPHA:254892, occasional)
- RRP12: Bilateral striopallidodentate calcinosis (ORPHA:1980, frequent); Idiopathic Basal Ganglia Calcification 11 (OMIM:621452, 1/5)
- SATB2: 2q32q33 deletion syndrome (ORPHA:251019, occasional)
- SCAPER: Bardet-Biedl syndrome (ORPHA:110, occasional)
- SCLT1: Bardet-Biedl syndrome (ORPHA:110, occasional)
- SCN1A: Genetic epilepsy with febrile seizure plus (ORPHA:36387, very rare); Dravet syndrome (ORPHA:33069, frequent)
- SCN1B: Genetic epilepsy with febrile seizure plus (ORPHA:36387, very rare); Dravet syndrome (ORPHA:33069, frequent)
- SCN2A: Genetic epilepsy with febrile seizure plus (ORPHA:36387, very rare); Dravet syndrome (ORPHA:33069, frequent)
- SCN9A: Genetic epilepsy with febrile seizure plus (ORPHA:36387, very rare); Dravet syndrome (ORPHA:33069, frequent)
- SDCCAG8: Bardet-Biedl syndrome (ORPHA:110, occasional)
- SEC24C: 22q11.2 deletion syndrome (ORPHA:567, frequent)
- SEMA4A: Familial colorectal cancer Type X (ORPHA:440437, frequent)
- SERPINA1: Cystic fibrosis (ORPHA:586, occasional)
- SETBP1: intellectual developmental disorder, autosomal dominant 29 (OMIM:616078, 8/34)
- SETD1A: neurodevelopmental disorder with speech impairment and dysmorphic facies (OMIM:619056, 4/14)
- SETD1B: intellectual developmental disorder with seizures and language delay (OMIM:619000, 1/2)
- SETD2: Luscan-Lumish syndrome (OMIM:616831)
- SGCE: myoclonic dystonia 11 (OMIM:159900, 4/41); Myoclonus-dystonia syndrome (ORPHA:36899, frequent)
- SGSM3: autosomal recessive intellectual developmental disorder 84 (OMIM:620401, 3/13)
- SHH: Midline interhemispheric variant of holoprosencephaly (ORPHA:93926, frequent); Lobar holoprosencephaly (ORPHA:93924, frequent); Alobar holoprosencephaly (ORPHA:93925, frequent); 1 more
- SHQ1: neurodevelopmental disorder with dystonia and seizures (OMIM:619922, 2/2)
- SIN3A (SIN3 transcription regulator family member A): chromosome 15q24 deletion syndrome (OMIM:613406, 1/11)
- SIX3: Midline interhemispheric variant of holoprosencephaly (ORPHA:93926, frequent); Lobar holoprosencephaly (ORPHA:93924, frequent); Alobar holoprosencephaly (ORPHA:93925, frequent); 1 more
- SLC11A1: Cystic fibrosis (ORPHA:586, occasional)
- SLC13A1: hyposulfatemia with skeletal dysplasia (OMIM:621654, 1/1)
- SLC20A2: Bilateral striopallidodentate calcinosis (ORPHA:1980, frequent)
- SLC25A4: Autosomal dominant progressive external ophthalmoplegia (ORPHA:254892, occasional)
- SLC26A9: Cystic fibrosis (ORPHA:586, occasional)
- SLC2A3: Huntington disease (ORPHA:399, frequent)
- SLC32A1: Genetic epilepsy with febrile seizure plus (ORPHA:36387, very rare)
- SLC35C1: leukocyte adhesion deficiency type II (OMIM:266265, 1/2)
- SLC45A1: intellectual developmental disorder with neuropsychiatric features (OMIM:617532)
- SLC4A10: neurodevelopmental disorder with hypotonia and characteristic brain abnormalities (OMIM:620746, 1/5)
- SLC6A14: Cystic fibrosis (ORPHA:586, occasional)
- SLC6A19: Hartnup disease (ORPHA:2116, very frequent)
- SLC6A4: obsessive-compulsive disorder (OMIM:164230)
- SLC7A6OS: epilepsy, progressive myoclonic, 12 (OMIM:619191, 1/6)
- SLC9A3: Cystic fibrosis (ORPHA:586, occasional)
- SLITRK2: intellectual developmental disorder, X-linked 111 (OMIM:301107, 7/8)
- SMC1A: Cornelia de Lange syndrome (ORPHA:199, frequent); Semilobar holoprosencephaly (ORPHA:220386, frequent)
- SMC3: Cornelia de Lange syndrome (ORPHA:199, frequent)
- SMC5: Atelis syndrome 2 (OMIM:620185, 3/4)
- SNCA: Young-onset Parkinson disease (ORPHA:2828, occasional)
- SNRPN: Prader-Willi syndrome due to translocation (ORPHA:177907, occasional)
- SOD1: Amyotrophic lateral sclerosis (ORPHA:803, frequent)
- SOX5: Developmental and speech delay due to SOX5 deficiency (ORPHA:313892, frequent); Lamb-Shaffer syndrome (OMIM:616803)
- SPART: Autosomal recessive spastic paraplegia type 20 (ORPHA:101000, occasional)
- SPECC1L: Teebi hypertelorism syndrome 1 (OMIM:145420, 1/2)
- SPRY4: Normosmic congenital hypogonadotropic hypogonadism (ORPHA:432, frequent)
- SPTBN1: developmental delay, impaired speech, and behavioral abnormalities (OMIM:619475, 3/20)
- SQSTM1: Amyotrophic lateral sclerosis (ORPHA:803, frequent)
- SRCAP: Floating-Harbor syndrome (ORPHA:2044, occasional)
- SRPX2: Self-limited epilepsy with centrotemporal spikes (ORPHA:1945, occasional)
- SRRM2 (serine/arginine repetitive matrix 2): intellectual developmental disorder, autosomal dominant 72 (OMIM:620439, 2/22)
- STAG2: Alobar holoprosencephaly (ORPHA:93925, frequent); Xq25 microduplication syndrome (ORPHA:521258, frequent); Semilobar holoprosencephaly (ORPHA:220386, frequent)
- STEEP1: intellectual developmental disorder, X-linked 107 (OMIM:301013, 1/6)
- STIL: Midline interhemispheric variant of holoprosencephaly (ORPHA:93926, frequent); Lobar holoprosencephaly (ORPHA:93924, frequent); Alobar holoprosencephaly (ORPHA:93925, frequent); 1 more
- STUB1: spinocerebellar ataxia 48 (OMIM:618093, 15/19)
- STX16: Pseudohypoparathyroidism type 1B (ORPHA:94089, occasional)
- STX1A: Cystic fibrosis (ORPHA:586, occasional); Williams syndrome (ORPHA:904, very frequent)
- STX1B: Genetic epilepsy with febrile seizure plus (ORPHA:36387, very rare)
- SYNJ1: Young-onset Parkinson disease (ORPHA:2828, occasional)
- SYT1: Infantile hypotonia-oculomotor anomalies-hyperkinetic movements-developmental delay syndrome (ORPHA:522077, occasional)
- TAC3: Normosmic congenital hypogonadotropic hypogonadism (ORPHA:432, frequent)
- TACR3: Normosmic congenital hypogonadotropic hypogonadism (ORPHA:432, frequent)
- TAF1: intellectual developmental disorder, X-linked, syndromic 33 (OMIM:300966, 4/9)
- TAF15: Amyotrophic lateral sclerosis (ORPHA:803, frequent)
- TAFAZZIN: Barth syndrome (ORPHA:111, frequent)
- TANC2: intellectual developmental disorder with autistic features and language delay, with or without seizures (OMIM:618906, 4/12)
- TARDBP: Amyotrophic lateral sclerosis (ORPHA:803, frequent)
- TBCB: neurodevelopmental disorder with behavioral abnormalities and childhood-onset spastic paraplegia (OMIM:621382, 4/10)
- TBK1: Amyotrophic lateral sclerosis (ORPHA:803, frequent)
- TBL2: Williams syndrome (ORPHA:904, very frequent)
- TBX1: 22q11.2 duplication syndrome (ORPHA:1727, occasional); 22q11.2 deletion syndrome (ORPHA:567, frequent)
- TCF12: hypogonadotropic hypogonadism 26 with or without anosmia (OMIM:619718, 1/12)
- TCF20: developmental delay with variable intellectual impairment and behavioral abnormalities (OMIM:618430)
- TERT: Adrenocortical carcinoma (ORPHA:1501, frequent)
- TET3: Beck-Fahrner syndrome (OMIM:618798, 3/6)
- TGFB1 (transforming growth factor beta 1): Cystic fibrosis (ORPHA:586, occasional)
- TGFBR2: Lynch syndrome (ORPHA:144, frequent)
- TGIF1: Midline interhemispheric variant of holoprosencephaly (ORPHA:93926, frequent); Lobar holoprosencephaly (ORPHA:93924, frequent); Alobar holoprosencephaly (ORPHA:93925, frequent); 1 more
- THOC2: X-linked intellectual disability-short stature-overweight syndrome (ORPHA:457240, occasional); intellectual developmental disorder, X-linked, syndromic, Kumar type (OMIM:300957, 2/38)
- THRB: Resistance to thyroid hormone due to a mutation in thyroid hormone receptor beta (ORPHA:566243, frequent)
- TLK2: intellectual developmental disorder, autosomal dominant 57 (OMIM:618050, 1/2)
- TLR7: systemic lupus erythematosus 17 (OMIM:301080, 1/3)
- TM2D3: neurocardiorenal malformation syndrome (OMIM:621379, 3/4)
- TMCO1 (transmembrane and coiled-coil domains 1): craniofacial dysmorphism, skeletal anomalies, and impaired intellectual development 1 (OMIM:213980, 7/11)
- TMEM106B (transmembrane protein 106B): Progressive non-fluent aphasia (ORPHA:100070, frequent)
- TMEM147: neurodevelopmental disorder with facial dysmorphism, absent language, and pseudo-pelger-huet anomaly (OMIM:620075, 2/22)
- TMEM270 (transmembrane protein 270): Williams syndrome (ORPHA:904, very frequent)
- TNFSF4: Narcolepsy type 1 (ORPHA:2073, frequent)
- TOR1A (torsin family 1 member A): Myoclonus-dystonia syndrome (ORPHA:36899, frequent)
- TP53: Adrenocortical carcinoma (ORPHA:1501, frequent)
- TRANK1: Kleine-Levin syndrome (ORPHA:33543, frequent)
- TREM2: Progressive non-fluent aphasia (ORPHA:100070, frequent); Amyotrophic lateral sclerosis (ORPHA:803, frequent)
- TREX1: Retinal vasculopathy with cerebral leukoencephalopathy and systemic manifestations (ORPHA:247691, occasional)
- TRIM32: Bardet-Biedl syndrome (ORPHA:110, occasional)
- TRIP12: Clark-Baraitser syndrome (OMIM:617752, 1/9)
- TSC1: Tuberous sclerosis complex (ORPHA:805, occasional)
- TSC2: Tuberous sclerosis complex (ORPHA:805, occasional)
- TTC19: mitochondrial complex III deficiency nuclear type 2 (OMIM:615157)
- TTC8: Bardet-Biedl syndrome (ORPHA:110, occasional)
- TTR: amyloidosis, hereditary systemic 1 (OMIM:105210, 1/4)
- TWNK: Autosomal dominant progressive external ophthalmoplegia (ORPHA:254892, occasional)
- UBAP2L: neurodevelopmental disorder with impaired language, behavioral abnormalities, and dysmorphic facies (OMIM:620494, 6/18)
- UBQLN2: Amyotrophic lateral sclerosis (ORPHA:803, frequent)
- UBR5: neurodevelopmental disorder with speech delay and behavioral abnormalities (OMIM:621372, 3/3)
- UCHL1: Young-onset Parkinson disease (ORPHA:2828, occasional)
- UFD1 (ubiquitin recognition factor in ER associated degradation 1): 22q11.2 deletion syndrome (ORPHA:567, frequent)
- UGGT1: Congenital disorder of glycosylation, type IICC (OMIM:621381, 1/1)
- UNC13A: neurodevelopmental disorder with speech delay, movement abnormalities, and seizures (OMIM:621456, 1/1); Amyotrophic lateral sclerosis (ORPHA:803, frequent)
- UQCRC1: parkinsonism with polyneuropathy (OMIM:619279, 5/5)
- USH1C: Usher syndrome type 1 (ORPHA:231169, occasional)
- USH1G: Usher syndrome type 1 (ORPHA:231169, occasional)
- USH2A (usherin): Usher syndrome type 2 (ORPHA:231178, occasional)
- VAPB: Amyotrophic lateral sclerosis (ORPHA:803, frequent)
- VCP: Progressive non-fluent aphasia (ORPHA:100070, frequent); Adult-onset distal myopathy due to VCP mutation (ORPHA:329478, occasional); Amyotrophic lateral sclerosis (ORPHA:803, frequent)
- VHL: Von Hippel-Lindau disease (ORPHA:892, occasional)
- VPS13A: VPS13A-related neurodegenerative disease (OMIM:200150, 1/2); Choreoacanthocytosis (ORPHA:2388, occasional)
- VPS13C: Young-onset Parkinson disease (ORPHA:2828, occasional)
- VPS37D: Williams syndrome (ORPHA:904, very frequent)
- WAC: Facial dysmorphism-developmental delay-behavioral abnormalities syndrome due to WAC point mutation (ORPHA:466950, frequent); Facial dysmorphism-developmental delay-behavioral abnormalities syndrome due to 10p11.21p12.31 microdeletion (ORPHA:284169, frequent); DeSanto-Shinawi syndrome due to WAC point mutation (OMIM:616708)
- WARS2: parkinsonism-dystonia 3, childhood-onset (OMIM:619738, 2/6)
- WDPCP: Bardet-Biedl syndrome (ORPHA:110, occasional)
- WDR11: Normosmic congenital hypogonadotropic hypogonadism (ORPHA:432, frequent)
- WDR45: neurodegeneration with brain iron accumulation 5 (OMIM:300894, 1/5)
- WFS1: Wolfram-like syndrome (OMIM:614296, 1/4); Wolfram-like syndrome (ORPHA:411590, very frequent)
- WHRN: Usher syndrome type 2 (ORPHA:231178, occasional)
- XK: XK-related neurodegenerative disease (OMIM:300842)
- XPR1 (xenotropic and polytropic retrovirus receptor 1): Bilateral striopallidodentate calcinosis (ORPHA:1980, frequent)
- YWHAG: developmental and epileptic encephalopathy, 56 (OMIM:617665)
- YWHAZ (tyrosine 3-monooxygenase/tryptophan 5-monooxygenase activation protein zeta): Popov-Chang syndrome (OMIM:618428, 1/1)
- YY1: Gabriele-de Vries syndrome (ORPHA:506358, occasional); Gabriele de Vries syndrome (OMIM:617557, 1/10); Insulinoma (ORPHA:97279, occasional)
- ZBTB20: Primrose syndrome (OMIM:259050, 3/14)
- ZFX: intellectual developmental disorder, X-linked, syndromic 37 (OMIM:301118, 2/18)
- ZIC2 (Zic family zinc finger 2): Midline interhemispheric variant of holoprosencephaly (ORPHA:93926, frequent); Lobar holoprosencephaly (ORPHA:93924, frequent); Alobar holoprosencephaly (ORPHA:93925, frequent); 1 more
- ZNF365: Narcolepsy type 1 (ORPHA:2073, frequent)
- ZNRF3: Adrenocortical carcinoma (ORPHA:1501, frequent)
- ZRSR2: orofaciodigital syndrome 21 (OMIM:301132, 1/5)

Further genes annotated to more specific terms (26):
- CDKL5 (cyclin dependent kinase like 5)
- ATRX (ATRX chromatin remodeler)
- MAX (MYC associated transcriptional regulator X)
- EPAS1 (endothelial PAS domain protein 1)
- CIZ1 (CDKN1A interacting zinc finger protein 1)
- FH (fumarate hydratase)
- MDH2 (malate dehydrogenase 2)
- NF1 (neurofibromin 1)
- SDHC (succinate dehydrogenase complex subunit C)
- SLC25A11 (solute carrier family 25 member 11)
- SDHB (succinate dehydrogenase complex iron sulfur subunit B)
- SDHA (succinate dehydrogenase complex flavoprotein subunit A)
- USP48 (ubiquitin specific peptidase 48)
- NTNG1 (netrin G1)
- CREBBP (CREB binding lysine acetyltransferase)
- SDHAF2 (succinate dehydrogenase complex assembly factor 2)
- RET (ret proto-oncogene)
- BRAF (B-Raf proto-oncogene, serine/threonine kinase)
- GABBR2 (gamma-aminobutyric acid type B receptor subunit 2)
- SDHD (succinate dehydrogenase complex subunit D)
- DLST (dihydrolipoamide S-succinyltransferase)
- TMEM127 (transmembrane protein 127)
- USP8 (ubiquitin specific peptidase 8)
- EP300 (EP300 lysine acetyltransferase)
- RNU5B-1 (RNA, U5B small nuclear 1)
- KIF1B (kinesin family member 1B)
